Organism: Xenopus tropicalis
Source: Gene Ontology annotations
Aspect: biological process
Further genes annotated only to more specific terms: 489
Evidence codes: IBA biological aspect of ancestor; IEA electronic annotation; ISS sequence or structural similarity

Genes annotated directly (1):
- cirbp (cold inducible RNA binding protein): acts upstream of or within, ISS; IEA

Genes annotated directly: acts upstream of or within, IEA (5):
kat8, nav1, nav2, nav3, vxn

Genes annotated directly: acts upstream of or within, ISS (4):
dvl2, irx1, nr6a1, prmt1

Genes annotated directly: involved in, IBA (35):
btbd2, btbd3, btbd6, cxcr4, dagla, daglb, fgf1, fgf10, fgf11, fgf12, fgf13, fgf14, fgf16, fgf19, fgf2, fgf20, fgf22, fgf23, fgf23.2, fgf3, fgf4, fgf5, fgf6, fgf8, fgf9,
hap1, htt, ifngr1, jag1, LOC105947943, lpar1, prdm12, trak1, trak2, wdr62

GO term: neurogenesis
Generation of cells within the nervous system.
Identifier: GO:0022008
Synonyms: nervous system cell generation
Parent terms: is a cell differentiation; part of nervous system development
Child terms with annotated genes: gliogenesis (18); generation of neurons (485)
